# viral budding

Organism: Gallus gallus
Source: Gene Ontology annotations
Aspect: biological process
Evidence codes: IBA biological aspect of ancestor; IEA electronic annotation

A viral process by which enveloped viruses acquire a host-derived membrane enriched in viral proteins to form their external envelope. The process starts when nucleocapsids, assembled or in the process of being built, induce formation of a membrane curvature in the host plasma or organelle membrane and wrap up in the forming bud. The process ends when the bud is eventually pinched off by membrane scission to release the enveloped particle into the lumenal or extracellular space.

Genes annotated directly (4):
- MVB12B (multivesicular body subunit 12B): involved in, IBA; IEA
- MVB12A (multivesicular body subunit 12A): involved in, IBA
- CHMP5 (charged multivesicular body protein 5): involved in, IEA
- LRSAM1 (leucine rich repeat and sterile alpha motif containing 1): involved in, IEA

Further genes annotated to more specific terms (10):
CHMP2A, VPS4A, CHMP1B, CHMP7, CHMP3, CHMP2B, VPS4B, VPS37C, VPS37B, CHMP4C

Identifier: GO:0046755
Parent terms: is a viral process; part of virion assembly
Child terms with annotated genes: viral budding via host ESCRT complex (11); viral budding from plasma membrane (9)
